# germ cell compartment expansion variant WBPhenotype:0001980

Organism: Caenorhabditis elegans
Source: WormEnrichr library RNAi Phenotypes WormBase 2018
Set type: genes associated with a phenotype

Genes (436):
aars-2, abcf-1, acs-1, act-1, act-3, act-5, adr-1, air-1, algn-2, ani-2, apb-1, apc-1, arf-1, arf-5, arp-11, atad-3, atln-1, atp-2, atp-3, atx-2, bcas-2, bud-13, byn-1, C02F5.12, C05C8.7,
C14C11.4, C36A4.4, C37C3.2, C47G2.3, C49A9.9, cap-1, cars-1, cbd-1, cbp-1, ccm-3, cct-1, cct-2, cct-4, cct-5, cct-6, cct-7, cct-8, cdc-25.1, cdc-26, cdk-1, cgh-1, chc-1, chs-1, clec-207, clec-208,
cmd-1, cogc-2, cogc-4, col-131, copa-1, copb-1, copb-2, copg-1, copz-1, cpsf-1, csn-2, csn-6, ctps-1, cyb-3, cyc-2.1, cyk-4, cyk-7, czw-1, D2005.1, dad-1, dars-1, dgtr-1, dhc-1, dhc-3, dlc-1,
dut-1, dyn-1, E02H9.3, E03H4.8, eef-1A.1, eef-1A.2, eef-1G, eef-2, efr-3, eftu-2, egg-3, egg-6, egl-45, eif-1, eif-2Bdelta, eif-2beta, eif-2gamma, eif-3.B, eif-3.C, eif-3.D, eif-3.E, eif-3.I, epi-1, erfa-1, erfa-3,
etc-1, exos-9, F01G10.9, F21D12.2, F21D5.7, F22G12.3, F26C11.3, F29G6.1, F32D8.13, F32D8.5, F35C5.3, F37C12.14, F38A1.8, F45G2.8, F49C12.12, fars-1, fasn-1, fdps-1, fem-3, fib-1, gars-1, gbf-1, gck-1, gfat-1, gfat-2,
ggtb-1, gld-1, gld-2, glp-4, grl-10, hel-1, his-18, his-19, his-21, his-31, his-33, his-47, his-51, his-57, his-61, his-65, his-68, his-7, hmg-3, hmgr-1, hrpr-1, hsp-1, hsp-4, hsp-90, iff-1,
ifg-1, ima-3, imb-3, ins-17, ints-4, inx-14, inx-8, inx-9, ipgm-1, itr-1, K10F12.6, kars-1, kin-18, kin-19, lam-1, lam-2, lars-1, let-60, let-607, let-70, let-711, let-765, let-767, lin-3, lin-41,
lin-45, lmn-1, lpd-2, lpd-7, lpin-1, lsm-5, mcm-6, mog-5, mog-7, mrpl-47, mrps-10, mup-2, mup-4, nars-1, ndab-2, ned-8, nhr-112, nhr-23, nkb-1, nmt-1, noah-2, noca-1, nol-56, npp-10, npp-7,
nsf-1, nspb-1, nspb-2, nspb-3, nspb-4, nspb-5, nud-1, oma-1, oops-1, orai-1, ostb-1, ostd-1, paa-1, pab-1, pap-1, pars-1, pas-3, pas-4, pas-5, pas-6, pat-10, pat-3, pat-4, pbs-1, pbs-2,
pbs-5, pbs-6, pcf-11, pcn-1, perm-1, perm-2, perm-3, pigb-1, pitp-1, plc-1, plc-3, plrg-1, pop-1, ppk-1, prp-19, prp-38, prp-4, prp-8, ptc-1, ptc-2, R09E10.6, R186.3, R186.8, rab-1, rab-11.1,
rab-11.2, rab-5, rab-6.2, ral-1, ran-1, ran-2, rars-1, rbx-1, rei-2, rga-3, ribo-1, rig-6, rike-1, rme-2, rme-8, rnr-1, rnr-2, rpb-11, rpb-2, rpc-2, rpc-25, rpl-10a, rpl-10L, rpl-11.1, rpl-11.2,
rpl-12, rpl-13, rpl-14, rpl-15, rpl-17, rpl-18, rpl-18A, rpl-19, rpl-21, rpl-22, rpl-23, rpl-23A.2, rpl-24, rpl-26, rpl-3, rpl-30, rpl-31, rpl-35, rpl-36, rpl-36A, rpl-39, rpl-4, rpl-5, rpl-6, rpl-7,
rpl-7A, rpl-8, rpl-9, rplp-0, rpn-1, rpn-2, rpn-3, rpn-6.1, rpn-7, rps-10, rps-11, rps-12, rps-13, rps-14, rps-15, rps-16, rps-17, rps-18, rps-19, rps-2, rps-20, rps-21, rps-23, rps-24, rps-26,
rps-27A, rps-28, rps-29, rps-3, rps-3A, rps-5, rps-6, rps-7, rps-8, rps-9, rpsa-1, rpt-1, rpt-3, rpt-4, rrsr-1, sar-1, sca-1, sec-12, sec-16A.1, sec-23, sec-24.1, sec-24.2, sec-5, sec-61.A, sftb-1,
skp-1, slx-1, sly-1, smgl-1, sna-3, snap-1, snap-29, snr-1, snr-2, snr-4, snr-5, snr-6, snr-7, spcs-2, spcs-3, spg-7, spin-2, sqt-1, sqv-4, srpa-68, srz-23, stt-3, syf-1, syf-3, syx-18,
syx-4, syx-5, T01C3.11, T02H6.11, T02H6.3, T04A8.7, T07A9.14, T09B9.1, T11G6.5, T26G10.1, tads-1, tba-1, tba-2, tba-4, tbg-1, teg-4, tfg-1, thoc-2, tkr-3, tomm-40, tost-1, trcs-1, trd-1, trpp-3, ttr-14,
txdc-9, uaf-2, uba-1, ubq-1, ubq-2, ucr-1, unc-32, uri-1, vha-1, vha-10, vha-11, vha-12, vha-13, vha-14, vha-16, vha-17, vha-19, vha-2, vha-4, vha-8, vha-9, vps-4, vtip-1, wee-1.3, Y32G9B.1,
Y48G8AL.7, Y51A2A.4, Y51H7C.41, Y54G2A.15, Y54H5A.2, Y57E12AL.6, Y73B3A.18, ykt-6, ZC376.8, ZC434.4, zmp-2
